microRNA set: UUCUGAC
Species: Mus musculus
Database: miEAA, miRBase Seed family mature

microRNAs (3):
mmu-miR-12178-3p, mmu-miR-1966-3p, mmu-miR-7006-3p
